# early endosome to late endosome transport

Organism: Saccharomyces cerevisiae S288C
Source: Gene Ontology annotations
Aspect: biological process
Evidence codes: IBA biological aspect of ancestor; IMP mutant phenotype

The directed movement of substances, in membrane-bounded vesicles, from the early sorting endosomes to the late sorting endosomes.

Genes annotated directly (1):
- RAV1 (Rav1p): involved in, IMP PMID:15090613; IBA

Identifier: GO:0045022
Parent terms: is a vesicle-mediated transport between endosomal compartments
